Organism: Sus scrofa
Source: Gene Ontology annotations
Aspect: molecular function
Evidence codes: IBA biological aspect of ancestor; IEA electronic annotation

Genes annotated directly (3):
- PIGP: contributes to, IEA | enables, IEA
- PIGQ: contributes to, IEA
- PIGA: enables, IEA; IBA

GO term: phosphatidylinositol N-acetylglucosaminyltransferase activity
Catalysis of the reaction: UDP-N-acetyl-D-glucosamine + phosphatidylinositol = UDP + N-acetyl-D-glucosaminylphosphatidylinositol.
Identifier: GO:0017176
Parent terms: is a acetylglucosaminyltransferase activity
